Organism: Homo sapiens
Source: Harmonizome dataset WikiPathways Pathways 2024
Set type: pathway
Association: protein-pathway associations from curated pathways
Measurement: association by literature curation

Genes (18):
- MSMO1 (methylsterol monooxygenase 1)
- CYP51A1 (cytochrome P450 family 51 subfamily A member 1)
- SQLE (squalene epoxidase)
- FDFT1 (farnesyl-diphosphate farnesyltransferase 1)
- LBR (lamin B receptor)
- SC5D (sterol-C5-desaturase)
- PMVK (phosphomevalonate kinase)
- FDPS (farnesyl diphosphate synthase)
- HMGCS1 (3-hydroxy-3-methylglutaryl-CoA synthase 1)
- MVK (mevalonate kinase)
- IDI1 (isopentenyl-diphosphate delta isomerase 1)
- HSD3B2 (hydroxy-delta-5-steroid dehydrogenase, 3 beta- and steroid delta-isomerase 2)
- DHCR24 (24-dehydrocholesterol reductase)
- EBP (EBP cholestenol delta-isomerase)
- MVD (mevalonate diphosphate decarboxylase)
- DHCR7 (7-dehydrocholesterol reductase)
- LSS (lanosterol synthase)
- HMGCR (3-hydroxy-3-methylglutaryl-CoA reductase)

Gene list: Cholesterol synthesis disorders
Link: https://www.wikipathways.org/pathways/WP5193.html
